spindle assembly involved in female meiosis I
Bos taurus, Gene Ontology annotations

The aggregation, arrangement and bonding together of a set of components to form the spindle during meiosis I of a meiotic cell cycle in females. An example of this is found in Drosophila melanogaster.

Identifier: GO:0007057
Parent terms: is a spindle assembly involved in female meiosis; part of female meiosis I
Aspect: biological process
Evidence codes: IEA electronic annotation

Genes annotated directly (1):
- NDC80 (NDC80 kinetochore complex component): involved in, IEA
